# translational initiation

Organism: Aspergillus nidulans FGSC A4
Source: Gene Ontology annotations
Aspect: biological process
Evidence codes: IBA biological aspect of ancestor; IEA electronic annotation; ISA sequence alignment

The process preceding formation of the peptide bond between the first two amino acids of a protein. This includes the formation of a complex of the ribosome, mRNA or circRNA, and an initiation complex that contains the first aminoacyl-tRNA.

Genes annotated directly (1):
- ANIA_04038 (translation initiation factor eIF5B): involved in, IBA | acts upstream of or within, ISA PMID:18414002

Genes annotated directly: involved in, IBA; IEA (12):
ANIA_02238, tif35, ANIA_08191, ANIA_03411, ANIA_06060, prt1, nip1, ANIA_10182, ANIA_02775, ANIA_03156, ANIA_01080, ANIA_08712

Genes annotated directly: involved in, IEA (10):
ded1, ANIA_01083, tma22, ANIA_02992, ANIA_06067, ANIA_05738, ANIA_10535, ANIA_00105, tif6, ANIA_04742

Genes annotated directly: involved in, IBA (8):
- AN1270
- AN3055
- AN5954
- AN7540
- ANIA_00167 (translation initiation factor eIF2B subunit alpha)
- ANIA_01256 (Fe-S cluster-binding ribosome biosynthesis protein)
- ANIA_01344 (translation initiation factor eIF2B subunit beta)
- int6

Further genes annotated to more specific terms (15):
- tif32 (translation initiation factor eIF3 core subunit tif32)
- ANIA_05978 (mitochondrial 37S ribosomal protein bS1m)
- ANIA_04470 (translation initiation factor eIF2 subunit gamma)
- ANIA_00978 (translation initiation factor eIF2B subunit gamma)
- tif1 (translation initiation factor tif1)
- ANIA_10139 (putative RNA binding protein Ligatin/Tma64)
- ANIA_10175 (translation machinery-associated protein 20)
- ANIA_07450 (putative mitochondrial respiratory complex I chaperone (Cia84))
- ANIA_06039 (mitochondrial 37S ribosomal protein bS21m)
- tif34 (translation initiation factor eIF3 subunit i)
- hcr1
- ANIA_07350 (translation initiation factor 4B)
- ANIA_10459 (translation initiation factor eIF2B catalytic subunit epsilon)
- AN4259
- ANIA_06864 (translation initiation factor eIF2B subunit delta)

Identifier: GO:0006413
Synonyms: translation initiation
Parent terms: is a metabolic process; part of translation
Child terms with annotated genes: cytoplasmic translational initiation (28); mitochondrial translational initiation (5)
